# hydrolase activity, acting on acid anhydrides, in phosphorus-containing anhydrides

Organism: Mus musculus
Source: Gene Ontology annotations
Aspect: molecular function
Further genes annotated only to more specific terms: 789
Evidence codes: IBA biological aspect of ancestor; IEA electronic annotation; ISO sequence orthology

Catalysis of the hydrolysis of any acid anhydride which contains phosphorus.

Genes annotated directly (2):
- Fitm1 (fat storage-inducing transmembrane protein 1): enables, IBA
- Nudt1 (nudix hydrolase 1): enables, IEA; ISO

Genes annotated directly: enables, IEA (10):
Blm, Brip1, Ddx11, Dhx29, Ercc2, Hltf, Nudt14, Nudt19, Nudt7, Rtel1

Identifier: GO:0016818
Parent terms: is a hydrolase activity, acting on acid anhydrides
Child terms with annotated genes: pyrophosphatase activity (801); cyclic-GMP-AMP hydrolase activity (2); N6-methyl-(d)ATP hydrolase activity (1); O6-methyl-dGTP hydrolase activity (1); RNA NAD+-cap (NAD+-forming) hydrolase activity (2)
